octatropine methylbromide
Homo sapiens, Probes & Drugs

Targets (8):
- ADRA1A (adrenoceptor alpha 1A): cellular pActivity 4.72
- CHRM1 (cholinergic receptor muscarinic 1): biochemical pActivity 6.77
- CHRM2 (cholinergic receptor muscarinic 2): cellular pActivity 6.2
- CHRM3 (cholinergic receptor muscarinic 3): antagonist; biochemical pActivity 7.44; drug target
- CHRNA4 (cholinergic receptor nicotinic alpha 4 subunit): biochemical pActivity 4.58
- HTR3A (5-hydroxytryptamine receptor 3A): biochemical pActivity 4.55
- KCNH2 (potassium voltage-gated channel subfamily H member 2): biochemical pActivity 5.68
- PTPN11 (protein tyrosine phosphatase non-receptor type 11): biochemical pActivity 5.6
